# PMC3607113-jmedgenet-2012-101270-s2.pdf-20-TTN TTN

Organism: Homo sapiens
Source: Enrichr library Rummagene kinases
Set type: gene sets mined from supplementary tables of open-access papers
Resource: https://rummagene.com/

Genes (16):
CSRP3 DES TTN MYH6 MYBPC3 DSP DSC2 TNNI3 DSG2 TNNT2 PKP2 MYL2 VCL TPM1 SCN5A MYH7

Study: PMC3607113
